FHL1 (Homo sapiens): relations recorded in MSigDB transcription factor motif sets

FHL1 has its expression controlled by EN1; ESR1 [PMID 18310284]; ESRRA; ETS2; HSF1; HSF2; LEF1; PAX4.